Organism: Homo sapiens
Source: Harmonizome dataset GDSC Cell Line Gene Expression Profiles
Set type: cell line
Association: gene-cell line associations by differential expression of gene across cell lines
Measurement: gene expression by microarray

High expression (199):
MTM1, ADAM2, TMEM184C, FGF20, SIK2, SMR3B, OSR2, CEP112, IFIH1, PAGE4, DSG1, SACS, EIF4E2, DENND1A, SNCA, LGI1, KERA, ROBO2, MAPK12, TCF7L2, HBQ1, ARL4A, EDNRA, FGF8, BAX,
LHX2, MMRN1, ENC1, UTF1, ZFHX4, KCNJ2, GCG, DHX30, TMEM41B, DACH1, MAP3K4, MUC7, DSC1, PAX6, PFAS, GAS2L1, LEMD3, MEOX2, PCDH9, LARS2, ATP4B, DNAJC24, ERF, GABRB1, REEP2,
SAGE1, RASL10A, FRMD4B, NPM3, ZC3H15, MRPL28, MYO1C, ZNF592, MID1, NRG1, EPHA5, NME4, TADA3, CHD5, MTG1, EPHA7, PEX14, GPR37, MTCH2, OSBPL10, SEMA3E, CCDC106, SIX3, DPF1, HOXA4,
NAB2, EI24, EPYC, LTK, SLC25A15, TSPYL1, LOC284244, SLIT2, PAPSS1, ELP4, ASMTL, ZNF239, ENDOG, SMR3A, GAMT, WDR43, EMC6, ERBB4, TNNC1, ENTR1, DLGAP1, TOLLIP, TAF6L, ITGAV, AKR7A2,
PALM, H2AJ, DOLK, COX7A1, WDR18, DSC2, PLEKHM2, SAE1, DST, ETV4, RAB11FIP3, MC5R, GMFB, HOXA5, RMND5B, ESRRB, PCOTH, KITLG, CALB2, TMEM160, POLR2E, TUBB2A, CAVIN2, PRKAR2A, TEAD4,
GPS2, CDC34, BTG4, CAND2, MMP10, NR2F6, NEBL, CRYBB3, HOXA2, DNAJC8, GABRA2, COMMD4, NR5A2, PDE4D, ALDH1A1, ANOS1, PDE4A, RERE, ACO2, TUBB3, PWP2, SHPK, SP4, ADGRL2, MED16,
HTR1A, CIB2, PRKACA, BCL7C, MUM1, PLD2, BMP4, PTPRZ1, SARS2, NTAN1, FDXR, PMPCA, SLC10A2, EXOSC2, ZNF217, MIPEP, KREMEN2, NR2F1, PTPRD, POLRMT, NELFA, SOWAHC, BCKDK, GAPDHS, VRK2,
KHSRP, ECEL1, CYFIP1, PANK4, DSE, PPY2P, ADGRL1, NFAT5, VGLL4, CUEDC2, GCA, SOX2, APBB2, CYB5B, U2AF2, INHBC, HOXB5, ESRRG, GFER, POLR2A, NISCH, SLC66A2, SLC25A10, ERAL1

Low expression (106):
- GADD45A (growth arrest and DNA damage inducible alpha)
- VPS33A (VPS33A core subunit of CORVET and HOPS complexes)
- MGST2 (microsomal glutathione S-transferase 2)
- CD47 (CD47 molecule)
- B4GALT4 (beta-1,4-galactosyltransferase 4)
- POLR1F (RNA polymerase I subunit F)
- TXNIP (thioredoxin interacting protein)
- GLRX (glutaredoxin)
- TAOK3 (TAO kinase 3)
- LMBRD1 (LMBR1 domain containing 1)
- IKZF1 (IKAROS family zinc finger 1)
- BAHD1 (bromo adjacent homology domain containing 1)
- CASP4 (caspase 4)
- PELO (pelota mRNA surveillance and ribosome rescue factor)
- ETS2 (ETS proto-oncogene 2, transcription factor)
- GPX3 (glutathione peroxidase 3)
- KIAA0894
- VDR (vitamin D receptor)
- LIMA1 (LIM domain and actin binding 1)
- ITPKB (inositol-trisphosphate 3-kinase B)
- INSIG2 (insulin induced gene 2)
- GALNT7 (polypeptide N-acetylgalactosaminyltransferase 7)
- HECA (HECA ribonucleoprotein granule regulator)
- TNIK (TRAF2 and NCK interacting kinase)
- RNF139 (ring finger protein 139)
- BTN3A2 (butyrophilin subfamily 3 member A2)
- ANKZF1 (ankyrin repeat and zinc finger peptidyl tRNA hydrolase 1)
- FNDC3A (fibronectin type III domain containing 3A)
- UGP2 (UDP-glucose pyrophosphorylase 2)
- PMAIP1 (phorbol-12-myristate-13-acetate-induced protein 1)
- CA1 (carbonic anhydrase 1)
- PPP3CA (protein phosphatase 3 catalytic subunit alpha)
- CSF2 (colony stimulating factor 2)
- MBNL2 (muscleblind like splicing regulator 2)
- IFT57 (intraflagellar transport 57)
- ABTB2 (ankyrin repeat and BTB domain containing 2)
- HMGN5 (high mobility group nucleosome binding domain 5)
- ATXN1 (ataxin 1)
- ANKEF1 (ankyrin repeat and EF-hand domain containing 1)
- EPS8 (EGFR pathway substrate 8, signaling adaptor)
- ETV7 (ETS variant transcription factor 7)
- GPX1 (glutathione peroxidase 1)
- BDH1 (3-hydroxybutyrate dehydrogenase 1)
- NQO1 (NAD(P)H quinone dehydrogenase 1)
- ALPK1 (alpha kinase 1)
- ARSD (arylsulfatase D)
- FMO4 (flavin containing dimethylaniline monoxygenase 4)
- SLC3A1 (solute carrier family 3 member 1)
- PCYOX1L (prenylcysteine oxidase 1 like)
- XDH (xanthine dehydrogenase)
- RNF103 (ring finger protein 103)
- TRIP6 (thyroid hormone receptor interactor 6)
- KIF13B (kinesin family member 13B)
- TGOLN2 (trans-golgi network protein 2)
- BTG1 (BTG anti-proliferation factor 1)
- AFF1 (ALF transcription elongation factor 1)
- DNAH17 (dynein axonemal heavy chain 17)
- LIPA (lipase A, lysosomal acid type)
- MARCHF3 (membrane associated ring-CH-type finger 3)
- OVOL2 (ovo like zinc finger 2)
- MAP3K5 (mitogen-activated protein kinase kinase kinase 5)
- SH2D4A (SH2 domain containing 4A)
- ABCA1 (ATP binding cassette subfamily A member 1)
- ALDOC (aldolase, fructose-bisphosphate C)
- UTRN (utrophin)
- NEUROD6 (neuronal differentiation 6)
- GBP1 (guanylate binding protein 1)
- SMG7-AS1 (SMG7 antisense RNA 1)
- TMEM45A (transmembrane protein 45A)
- CYP2W1 (cytochrome P450 family 2 subfamily W member 1)
- SLC12A8 (solute carrier family 12 member 8)
- PTCD2 (pentatricopeptide repeat domain 2)
- CEACAM1 (CEA cell adhesion molecule 1)
- GABARAPL1 (GABA type A receptor associated protein like 1)
- LYST (lysosomal trafficking regulator)
- TNFRSF14 (TNF receptor superfamily member 14)
- MMP2 (matrix metallopeptidase 2)
- HLA-DOA (major histocompatibility complex, class II, DO alpha)
- UBC (ubiquitin C)
- CDC42EP3 (CDC42 effector protein 3)
- IFFO1 (intermediate filament family orphan 1)
- CDK14 (cyclin dependent kinase 14)
- DIAPH2 (diaphanous related formin 2)
- GEM (GTP binding protein overexpressed in skeletal muscle)
- SHANK2 (SH3 and multiple ankyrin repeat domains 2)
- BDH2 (3-hydroxybutyrate dehydrogenase 2)
- ERGIC2 (ERGIC and golgi 2)
- PDGFB (platelet derived growth factor subunit B)
- MAN1A2 (mannosidase alpha class 1A member 2)
- CCNL1 (cyclin L1)
- RDH16 (retinol dehydrogenase 16)
- KLF7 (KLF transcription factor 7)
- GCNT1 (glucosaminyl (N-acetyl) transferase 1)
- ABHD4 (abhydrolase domain containing 4, N-acyl phospholipase B)
- HLA-F (major histocompatibility complex, class I, F)
- RGS3 (regulator of G protein signaling 3)
- FLNC (filamin C)
- DKFZP586I1420 (uncharacterized protein DKFZp586I1420)
- EDNRB (endothelin receptor type B)
- GTPBP2 (GTP binding protein 2)
- ATP2B4 (ATPase plasma membrane Ca2+ transporting 4)
- FLI1 (Fli-1 proto-oncogene, ETS transcription factor)
- S100A4 (S100 calcium binding protein A4)
- IDH1 (isocitrate dehydrogenase (NADP(+)) 1)
- ULBP2 (UL16 binding protein 2)
- LAPTM5 (lysosomal protein transmembrane 5)

Set: HUTU-80
